Organism: Homo sapiens
Source: HGNC gene groups

Members (9):
ARCN1 COPA COPB1 COPB2 COPE COPG1 COPG2 COPZ1 COPZ2

Gene group: Coat protein complex I (COP)
References: PMID:27472951.
Identifier: HGNC group 1917
Parent terms: subgroup of Protein coat complexes
